Disease: overhydrated hereditary stomatocytosis
Species: Rattus norvegicus
Database: Alliance of Genome Resources disease annotations
Description: A macrocytic anemia characterized by macrocytic hemolytic anemia and monovalent cation leak from red blood cells that has material basis in heterozygous mutation in the RHAG gene on chromosome 6p12.3.
Identifier: DOID:0111562
Synonyms: OHS; OHST; potassium-sodium disorder of erythrocyte; Stomatocytosis I
Parent terms: is a autosomal dominant disease; is a macrocytic anemia; is a congenital hemolytic anemia; is a inherited metabolic disorder; is a Acid-Base Imbalance
Evidence codes: IEA electronic annotation

Associated genes (1):
- Rhag (Rh-associated glycoprotein): implicated via orthology, IEA based on RHAG (Hsa)
